Transcription factor: MSS1 (Mss1p)
Species: Saccharomyces cerevisiae
Database: TFLink, small-scale evidence

Targets (2):
- FLO1 (flocculin FLO1): tag visualisation by enzyme assay [Yeastract]; PMID 24813990, 24170807
- FLO11 (Flo11p): tag visualisation by enzyme assay [Yeastract]; PMID 24813990, 24170807
